Organism: Homo sapiens
Source: miEAA, miRTarBase mature

microRNAs (31):
- hsa-miR-4645-5p
- hsa-miR-3124-3p
- hsa-miR-23b-5p
- hsa-miR-4690-5p
- hsa-miR-23a-5p
- hsa-miR-584-5p
- hsa-miR-124-3p
- hsa-miR-4291
- hsa-miR-4742-5p
- hsa-miR-26b-5p
- hsa-miR-5589-5p
- hsa-miR-4673
- hsa-miR-5787
- hsa-miR-3685
- hsa-miR-758-5p
- hsa-miR-3619-5p
- hsa-miR-218-2-3p
- hsa-miR-384
- hsa-miR-922
- hsa-miR-221-3p
- hsa-miR-541-5p
- hsa-miR-202-5p
- hsa-miR-548at-5p
- hsa-miR-4505
- hsa-miR-3159
- hsa-miR-6809-5p
- hsa-miR-337-3p
- hsa-miR-501-5p
- hsa-miR-6501-3p
- hsa-miR-761
- hsa-miR-214-3p

microRNA set: TMEM248
